# Klf10

Organism: Mus musculus
Source: miEAA, miRTarBase mature

microRNAs (3):
- mmu-miR-17-5p
- mmu-miR-301b-3p
- mmu-miR-425-5p
